# response to axon injury

Organism: Rattus norvegicus
Source: Gene Ontology annotations
Aspect: biological process
Evidence codes: IBA biological aspect of ancestor; IDA direct assay; IEA electronic annotation; IEP expression pattern; IMP mutant phenotype; ISO sequence orthology; ISS sequence or structural similarity

Any process that results in a change in state or activity of a cell or an organism (in terms of movement, secretion, enzyme production, gene expression, etc.) as a result of an axon injury stimulus.

Genes annotated directly (59):
- Aif1 (allograft inflammatory factor 1): involved in, IEP PMID:19331524
- Apod (apolipoprotein D): involved in, IEP PMID:2120218
- Arf4 (ARF GTPase 4): involved in, IEP PMID:11295238
- Arg1 (arginase 1): involved in, IEP PMID:15735325
- Arg2 (arginase 2): involved in, IEP PMID:15735325
- Axl (Axl receptor tyrosine kinase): involved in, IEP PMID:20187850
- Bnip3 (BCL2 interacting protein 3): involved in, IEP PMID:22639046
- Cdk1 (cyclin-dependent kinase 1): involved in, IEP PMID:17200138
- Chst3 (carbohydrate sulfotransferase 3): involved in, IEP PMID:16495484
- Clu (clusterin): involved in, IEP PMID:10800205
- Csf1r (colony stimulating factor 1 receptor): involved in, IEP PMID:20187850
- Cst3 (cystatin C): involved in, IEP PMID:12044447; IEP PMID:14745560; IEP PMID:8738161; IEP PMID:9147287; 1 more
- Cyss (cystatin S): involved in, IEP PMID:12005263; IEP PMID:7878088; IEA
- Drd2 (dopamine receptor D2): involved in, IEP PMID:19500946
- Epo (erythropoietin): involved in, IEP PMID:15470751
- Erbb2 (erb-b2 receptor tyrosine kinase 2): involved in, IDA PMID:15800203
- Flrt3 (fibronectin leucine rich transmembrane protein 3): involved in, IMP PMID:15485775
- Gip (gastric inhibitory polypeptide): involved in, IEP PMID:19170165
- Gipr (gastric inhibitory polypeptide receptor): involved in, IEP PMID:19170165
- Gstm1 (glutathione S-transferase mu 1): involved in, IEP PMID:20298122
- Kcnb1 (potassium voltage-gated channel subfamily B member 1): involved in, IEP PMID:24355600
- Kcnk2 (potassium two pore domain channel subfamily K member 2): involved in, IEP PMID:10790857
- Kdr (kinase insert domain receptor): involved in, IEP PMID:20187850
- Lgals1 (galectin 1): involved in, IEP PMID:18850073
- Ltc4s (leukotriene C4 synthase): involved in, IEP PMID:19908283
- Lyn (LYN proto-oncogene, Src family tyrosine kinase): involved in, IEP PMID:17918263
- Map1b (microtubule-associated protein 1B): involved in, IEP PMID:17880387
- Map2k1 (mitogen activated protein kinase kinase 1): involved in, IMP PMID:15737734
- Matn2 (matrilin 2): acts upstream of or within, ISO | involved in, IEA
- Matn4 (matrilin 4): acts upstream of or within, ISO | involved in, IEA
- Max (MYC associated transcriptional regulator X): involved in, IEP PMID:14603520
- Mfn2 (mitofusin 2): involved in, IEP PMID:23220115
- Mir34a (microRNA 34a): involved in, IEP (occurs in spinal cord; occurs in neuron) PMID:27780189
- Morn4 (MORN repeat containing 4): involved in, ISS; IBA; ISO
- Musk (muscle associated receptor tyrosine kinase): involved in, IEP PMID:9698449
- Naip6 (NLR family, apoptosis inhibitory protein 6): involved in, IEP PMID:12617963
- Nos3 (nitric oxide synthase 3): involved in, IEP PMID:15735325
- Ntrk1 (neurotrophic receptor tyrosine kinase 1): involved in, IEP PMID:21456016
- Ntrk3 (neurotrophic receptor tyrosine kinase 3): involved in, IEP PMID:17532148
- Nts (neurotensin): involved in, IEP PMID:8866516
- P2rx4 (purinergic receptor P2X 4): involved in, IMP (occurs in microglial cell; occurs in dorsal horn of spinal cord; happens during microglial cell activation) PMID:12917686
- P2ry12 (purinergic receptor P2Y12): involved in, IDA (occurs in glial cell; happens during microglial cell activation) PMID:14603465
- Pcsk1 (proprotein convertase subtilisin/kexin type 1): involved in, IEP PMID:18585435
- Pdgfb (platelet derived growth factor subunit B): involved in, IEP PMID:7922556
- Plcg2 (phospholipase C, gamma 2): involved in, ISO
- Pros1 (protein S): involved in, IEP PMID:20187850
- Ptpn6 (protein tyrosine phosphatase, non-receptor type 6): involved in, IEP PMID:11157073
- Rangap1 (RAN GTPase activating protein 1): involved in, IEP PMID:18667152
- Reln (reelin): involved in, IEP PMID:18625290
- Shh (sonic hedgehog signaling molecule): involved in, IMP PMID:15356205
- Slc1a1 (solute carrier family 1 member 1): acts upstream of or within, ISO | involved in, ISO
- Sod1 (superoxide dismutase 1): acts upstream of or within, ISO | involved in, ISS
- Thy1 (Thy-1 cell surface antigen): involved in, IEP PMID:20187850
- Tspo (translocator protein): involved in, IEP PMID:15255978
- Txn1 (thioredoxin 1): involved in, IEP PMID:19833109
- Txn2 (thioredoxin 2): involved in, IEP PMID:18441302
- Txnrd1 (thioredoxin reductase 1): involved in, IEP PMID:19833109
- Tyrobp (transmembrane immune signaling adaptor Tyrobp): involved in, ISO
- Uck2 (uridine-cytidine kinase 2): involved in, IEP PMID:10581173

Genes annotated directly: involved in, IEA (8):
Cst5, Cst6, Cyssl1, Cst11, Cst13, Cst8, Cst7, Cstl1

Genes annotated directly: involved in, IEA; ISO (4):
Trem2, Nppc, Folr1, Sarm1

Genes annotated directly: acts upstream of or within, ISO (5):
Bax Sod2 Ndp Fgfr3 Fgf2

Further genes annotated to more specific terms (30):
- Mmp2 (matrix metallopeptidase 2)
- Cspg5 (chondroitin sulfate proteoglycan 5)
- Apoe (apolipoprotein E)
- Calu (calumenin)
- Mapk8ip3 (mitogen-activated protein kinase 8 interacting protein 3)
- Muc3a (mucin 3A, cell surface associated)
- Dhfr (dihydrofolate reductase)
- Nefm (neurofilament medium chain)
- Bcl2 (BCL2, apoptosis regulator)
- Lamb2 (laminin subunit beta 2)
- Apoa1 (apolipoprotein A1)
- Bex1 (brain expressed X-linked 1)
- Chl1 (cell adhesion molecule L1-like)
- Isl1 (ISL LIM homeobox 1)
- Jak2 (Janus kinase 2)
- Tnc (tenascin C)
- Ncam1 (neural cell adhesion molecule 1)
- Nefh (neurofilament heavy chain)
- Nrep (neuronal regeneration related protein)
- Jun (Jun proto-oncogene, AP-1 transcription factor subunit)
- Enpp1 (ectonucleotide pyrophosphatase/phosphodiesterase 1)
- Nefl (neurofilament light chain)
- Apoa4 (apolipoprotein A4)
- Cntf (ciliary neurotrophic factor)
- Mag (myelin-associated glycoprotein)
- Ctnna1 (catenin alpha 1)
- Dag1 (dystroglycan 1)
- Vcan (versican)
- Jam3 (junctional adhesion molecule 3)
- Rxra (retinoid X receptor alpha)

Identifier: GO:0048678
Parent terms: is a response to wounding
Child terms with annotated genes: axon regeneration (36)
